Organism: Candida dubliniensis CD36
Source: Gene Ontology annotations
Aspect: biological process
Evidence codes: IEA electronic annotation

Genes annotated directly (2):
- LAT1 (dihydrolipoyllysine-residue acetyltransferase): acts upstream of or within, IEA
- PYC2: acts upstream of or within, IEA

Further genes annotated to more specific terms (7):
CD36_18990, CDC19, GLK1, GLK4, GND1, GPM2, TPI1

GO term: pyruvate metabolic process
The chemical reactions and pathways involving pyruvate, 2-oxopropanoate.
Identifier: GO:0006090
Synonyms: pyruvate metabolism
Parent terms: is a monocarboxylic acid metabolic process
Child terms with annotated genes: glycolytic process (6); pyruvate biosynthetic process (1); pyruvate catabolic process (2)
